Organism: Homo sapiens
Source: Harmonizome dataset LOCATE Predicted Protein Localization Annotations
Set type: cellular component
Association: protein-cellular component associations by sequence similarity to localization sequences
Measurement: association by computational motif search

Genes (25):
- DAPK2 (death associated protein kinase 2)
- ZBP1 (Z-DNA binding protein 1)
- ACTA2 (actin alpha 2, smooth muscle)
- ACTA1 (actin alpha 1, skeletal muscle)
- POLR1B (RNA polymerase I subunit B)
- MED6 (mediator complex subunit 6)
- MYLIP (myosin regulatory light chain interacting protein)
- PCBP3 (poly(rC) binding protein 3)
- ACTBL2 (actin beta like 2)
- PRTG (protogenin)
- NFU1 (NFU1 iron-sulfur cluster scaffold)
- MAP2K5 (mitogen-activated protein kinase kinase 5)
- CA8 (carbonic anhydrase 8 (inactive))
- ACTB (actin beta)
- TRIP13 (thyroid hormone receptor interactor 13)
- COPS8 (COP9 signalosome subunit 8)
- ACTC1 (actin alpha cardiac muscle 1)
- RAB11A (RAB11A, member RAS oncogene family)
- PSMD5 (proteasome 26S subunit, non-ATPase 5)
- MTFR2 (mitochondrial fission regulator 2)
- DYNLT1 (dynein light chain Tctex-type 1)
- HAO2 (hydroxyacid oxidase 2)
- RAB11B (RAB11B, member RAS oncogene family)
- ACTG2 (actin gamma 2, smooth muscle)
- UFSP2 (UFM1 specific peptidase 2)

Gene set: cytoskeleton
Any of the various filamentous elements that form the internal framework of cells, and typically remain after treatment of the cells with mild detergent to remove membrane constituents and soluble components of the cytoplasm. The term embraces intermediate filaments, microfilaments, microtubules, the microtrabecular lattice, and other structures characterized by a polymeric filamentous nature and long-range order within the cell. The various elements of the cytoskeleton not only serve in the maintenance of cellular shape but also have roles in other cellular functions, including cellular movement, cell division, endocytosis, and movement of organelles. (Gene Ontology, GO_0005856)
Link: http://locate.imb.uq.edu.au/searchpages/HumanGO:0005856.shtml
